# Aniridia-cerebellar ataxia-intellectual disability syndrome

Organism: Homo sapiens
Source: Orphanet rare diseases and associated genes

A rare genetic developmental and neurological disorder characterized by the association of partial bilateral aniridia (or iris hypoplasia), with non-progressive cerebellar ataxia, intellectual disability, and congenital hypotonia.

Associated genes (2):
- ITPR1 (inositol 1,4,5-trisphosphate receptor type 1): disease-causing germline mutation(s), PMID:27108797 PMID:27108798
- PAX6 (paired box 6): disease-causing germline mutation(s), PMID:17595013 PMID:17148041

Identifier: ORPHA:1065
Parent terms: is a Syndromic aniridia; is a Rare syndromic intellectual disability without multiple congenital anomalies/dysmorphic syndrome
